Organism: Bos taurus
Source: Gene Ontology annotations
Aspect: cellular component
Evidence codes: IBA biological aspect of ancestor; IEA electronic annotation; ISS sequence or structural similarity

Genes annotated directly (4):
- TP53RK (TP53 regulating kinase): part of, IEA
- LAGE3 (L antigen family member 3): part of, IBA
- GON7: part of, IEA; ISS; IBA
- OSGEP (O-sialoglycoprotein endopeptidase): part of, IEA; ISS; IBA

GO term: EKC/KEOPS complex
A protein complex involved in t6A tRNA modification. For example, in Saccharomyces cerevisiae the complex contains Bud32p, Kae1p, Gon7p, Cgi121p, and Pcc1p.
Identifier: GO:0000408
Synonyms: endopeptidase-like kinase chromatin-associated protein complex; KEOPS/EKC complex; kinase, putative endopeptidase and other proteins of small size protein complex
Parent terms: is a transferase complex
